Gene set: ptger3
Organism: Homo sapiens
Source: Harmonizome dataset GeneRIF Biological Term Annotations
Set type: biological term
Association: gene-biological term associations from literature-supported statements describing functions of genes
Measurement: association by literature curation
prostaglandin E receptor 3 (subtype EP3). The protein encoded by this gene is a member of the G-protein coupled receptor family. This protein is one of four receptors identified for prostaglandin E2 (PGE2). This receptor may have many biological functions, which involve digestion, nervous system, kidney reabsorption, and uterine contraction activities. Studies of the mouse counterpart suggest that this receptor may also mediate adrenocorticotropic hormone response as well as fever generation in response to exogenous and endogenous stimuli. Multiple transcript variants encoding different isoforms have been found for this gene. [provided by RefSeq, Aug 2009] (NCBI Entrez Gene Database, 5733)

Genes (3):
- PTGER3 (prostaglandin E receptor 3)
- PTGS1 (prostaglandin-endoperoxide synthase 1)
- PON1 (paraoxonase 1)
